P5.ppal nucleus
Caenorhabditis elegans, Alliance of Genome Resources curated wild-type expression

nucleus of pedigree P5.ppal

Identifier: WBbt:0002506
Parent terms: is a continuant; is a nucleus; is a Nucleus; part of P5.ppal; part of vulC

Genes expressed here (1):
- nhr-57 (Nuclear hormone receptor family member nhr-57): (Nematoda Life Stage, in situ reporter) PMID:31126994
